Organism: Homo sapiens
Source: Gene Ontology annotations
Aspect: biological process
Evidence codes: IBA biological aspect of ancestor; IDA direct assay

Genes annotated directly (3):
- TPRX1 (tetrapeptide repeat homeobox 1): involved in, IDA PMID:36074823
- TPRX2 (tetrapeptide repeat homeobox 2): involved in, IDA PMID:36074823; IBA
- TPRXL (tetrapeptide repeat homeobox like (pseudogene)): involved in, IDA PMID:36074823

Further genes annotated to more specific terms (2):
LSM14B, NR5A2

GO term: maternal-to-zygotic transition of gene expression
Any process that modulates the frequency, rate or extent of gene expression by which developmental control passes from the maternal genome to the zygotic genome.
Identifier: GO:0160021
Parent terms: is a regulation of gene expression
Child terms with annotated genes: zygotic genome activation (1); maternal mRNA clearance (1)
